Organism: Homo sapiens
Source: Rat Genome Database disease ontology annotations
Evidence codes: IAGP association of genotype and phenotype

Genes annotated directly (1):
- NBAS (NBAS subunit of NRZ tethering complex): IAGP from ClinVar; IAGP from OMIM

Disease: acrofrontofacionasal dysostosis 3
An acrofrontofacionasal dysostosis that is characterized by multiple congenital anomalies and severely impaired psychomotor development and that has material basis in mutation in the NBAS gene on chromosome 2p24.
Identifier: DOID:0051104
Synonyms: AFFND3
Parent terms: is a acrofrontofacionasal dysostosis
